# pyridoxamine phosphate oxidase activity

Organism: Xenopus laevis
Source: Gene Ontology annotations
Aspect: molecular function
Evidence codes: IEA electronic annotation

Catalysis of the reaction: pyridoxamine 5'-phosphate + H2O + O2 = pyridoxal 5'-phosphate + NH4+ + H2O2. This activity can also oxidize pyridoxine 5'-phosphate to pyridoxal 5'-phosphate + H2O2.

Genes annotated directly (1):
- pnpo.S (pyridoxamine 5'-phosphate oxidase S homeolog): enables, IEA

Identifier: GO:0004733
Parent terms: is a oxidoreductase activity, acting on the CH-NH2 group of donors, oxygen as acceptor
